Organism: Homo sapiens
Source: Harmonizome dataset GeneRIF Biological Term Annotations
Set type: biological term
Association: gene-biological term associations from literature-supported statements describing functions of genes
Measurement: association by literature curation

Genes (203):
THBD, ITGAM, NPPA, ABCA1, PTGDR2, NRP1, CALCR, TRD, MET, ITGB1, RALA, RALB, IL6, DEFB103B, MCHR1, TRA, MX2, F2RL1, CD3G, BLNK, NTS, LYN, SNCA, KARS1, PRKDC,
ICAM5, NPC1, ITPR3, IGF1, EPOR, SPARC, TBXA2R, HGF, AXIN1, PRKCZ, PTGS2, MMP9, SIRT1, CD3D, PLCG1, NPC2, UTS2R, JAM3, ELANE, CXCL10, TNFRSF11B, TRPM2, SORL1, EDN1, S100A8,
AREG, MDM2, SELE, RGS7, TGM2, GP1BA, AZI2, BCAR1, F2R, TP53, NTSR1, IL18, CHRM5, XRCC4, SH2D1A, APPL1, PTGDR, TNFRSF1A, NHEJ1, PLA2G4A, CXCR4, SELL, TICAM1, HMGB1, VEGFA,
P2RY12, STIM1, CXCL3, FLT3LG, PLCB2, TEK, NPFFR2, MAPK1, PGF, TRB, ANGPT2, EGF, LIG4, SYK, MIR126, AIMP1, GJA1, DMTN, DKK1, GCGR, CSF3R, RAPGEF3, GPR68, CD34, LTB4R,
ADORA2B, MMP14, STAP2, TAC1, KDR, IL4, HEPH, PADI2, PLCG2, HP, MOB1A, VCAM1, KIF1B, F7, SPP1, HIF1A, ITGA5, CHRM3, ARF6, PLAUR, BAX, TRG, STXBP2, P2RY2, RECK,
XCR1, MB, VWF, HMOX1, F3, CD48, CXCL12, NPHS1, RALBP1, SLC4A1, PTGER2, CXCL8, RGS13, LCP2, GNAZ, CD244, CXCR3, TNFSF11, ITGAX, CSF3, ANGPT1, ZAP70, MMP8, AKT1, DPP4,
TRADD, AKT2, CD22, S100A9, CD47, P2RY6, FSHR, WNT5A, S1PR1, ITGA4, DEFB4A, CHGA, FLT1, PLD6, CRHR2, JAM2, DRD1, CCN2, CAV1, FCER1A, PROM1, FANCA, CCR2, MPO, SNAR-E,
RAB3GAP1, SMC1A, SFRP2, CCL5, MAPK14, ORAI1, PTH, F2RL3, TLR3, IL21R, RAD18, CRHR1, KLRK1, APOA1, ANXA6, CXCL11, TNF, SLC40A1, CCL7, ALOX15, ICAM1, HEBP1, BDKRB2, GHSR, PANX1,
APOA5, CX3CL1, MNX1

Gene list: mobilization
